GO term: maintenance of protein complex location
Species: Rattus norvegicus
Database: Gene Ontology annotations
Description: Any process in which a protein complex is maintained in a location and prevented from moving elsewhere. These include sequestration, stabilization to prevent transport elsewhere and the active retrieval of protein complexes that move away.
Identifier: GO:0098544
Parent terms: is a maintenance of location
Child terms with annotated genes: maintenance of protein complex location in cytoplasm (1)
Aspect: biological process
Evidence codes: ISO sequence orthology

Genes annotated directly (2):
- Tmem232 (transmembrane protein 232): acts upstream of or within, ISO
- Epg5 (ectopic P-granules 5 autophagy tethering factor): acts upstream of or within, ISO

Further genes annotated to more specific terms (1):
Tacc3
